ventromedial preoptic nucleus
Mus musculus, Enrichr library Allen Brain Atlas

Set type: genes expressed above or below the brain average in a brain structure
Resource: http://www.brain-map.org/

Up-regulated or higher (301):
Aadac, Aass, Abcb10, Abcb7, Acot8, Actrt2, Adam28, Adam29, Adam30, Aimp2, Alpi, Angel2, Apoa2, Arl10, Arl6, Armcx3, Arr3, Art1, Art4, Asb4, Atoh1, Avp, Awat1, Bach2, Bet1,
Bpifa1, Brd3, Btnl2, C11ORF85, C17ORF80, C1ORF74, C1qtnf6, C21ORF62, C2ORF49, C3ORF52, Camp, Castor1, Catsperb, Cav3, Ccdc15, Ccdc83, Ccn5, Cd300c, Cd4, Cd79a, Cebpe, Cemip2, Cenpm, Cfb, Cfi,
Chd1, Chst3, Chtf18, Clcc1, Clec7a, Cln3, Clock, Cnn2, Cobll1, Col23a1, Col4a3, Coq8b, Cpa1, Cpsf4l, Crppa, Csrp2, Ctdsp1, Ctsk, Cxcl13, Cyb561d1, Cyb561d2, Cyp24a1, Cyp26a1, Cyth2, Ddb2,
Ddo, Ddx19b, Degs2, Dlx1, Dnajc11, Dpm3, Dppa4, Drc11, Dsg3, Duoxa1, Ebi3, Efcab5, Efhd1, Egfl7, Emp3, Epm2aip1, Epx, Epyc, Erg, Ermap, Esr1, Fads1, Fam13c, Fam162a, Fam53a,
Fancc, Fance, Fastkd5, Fbxo8, Fcgr2b, Fgf23, Fgf3, Fhl5, Foxj1, Foxl1, Fscn2, G6pc1, Gabrq, Gal, Galntl5, Rgs16, Gdf9, Gfap, Golph3l, Gpat3, Gpc3, Gpr101, Gpr19, Gpr22, Gpr87,
Gsto2, Gtf3c5, Haus4, Hesx1, Hhat, HIST1H2BI, Hnf4a, Hormad2, Hoxa7, Hrh4, Hyal1, Ifit1bl2, Igbp1, Ikzf1, Il17b, Il27ra, Ing5, Insl5, Islr, Itgb7, Jmjd8, Klf4, Kprp, Krcc1, Kremen2,
Krt17, Lad1, Lamb2, Lars2, Lcn2, Ldb2, Lims2, Liph, Lman1l, Lox, Lpar3, Lrrc40, Lztfl1, Mageh1, Magel2, Marveld1, Marveld3, Matn1, Mcub, Me2, Mep1a, Mis18bp1, Mlc1, Mmp12, Mpo,
Mpzl2, Msln, Myo15a, Myo1f, Mypn, MZT2A, Nek8, Nfkbid, Nipsnap3a, Nlrx1, Nnat, Nr2f2, Nsmce1, Nts, Nudcd2, Nuf2, Nufip2, Obscn, Or13a1, OR7C2, Or9a2, Otp, Oxt, P2ry6, Panx3,
Parp8, Pcdha2, Pdik1l, Pecr, Peg10, Pgr, Pibf1, Pik3r4, Pirb, Pla2g4b, Pla2r1, Plekhn1, Plin5, Plpp2, Polq, Ppih, Prdx4, Prmt2, Prpf3, Prpsap1, Rarres2, Rasa4, Rbbp6, REG1B, Reg3g,
Rftn1, Rgs1, Rin2, Rin3, Riok1, Ripk3, Rnase9, Rnf139, Rnf183, Rnpc3, Rorb, Scamp4, Scara5, Scg2, Sdc4, Sdcbp2, Sell, Sft2d2, Sgcg, Sh2d7, Sh3yl1, Shisa2, Shroom1, Slc14a2, Slc15a3,
Slc17a2, Slc25a34, Slc33a1, Slc33a2, Slc39a11, Slc41a3, Slc5a11, Slc67a1, Slc68a1, Slc6a16, Slc6a18, Spdef, Stil, Sult1b1, Syt10, Taf12, Tbc1d16, Thap1, Thbs3, Thsd1, Timd4, Timp1, Tmcc3, Tmem161b, Tmem176a,
Tmem185b, Tmem209, Tom1, Tpcn2, Traf5, Trarg1, Trat1, Trim28, Ttll4, Uba1, Ubxn2a, Uhrf1, Use1, Uts2, Vav1, Vax1, Vma22, Vps37c, Vrk2, Wdr55, Zbp1, Zdhhc4, Zfp128, ZNF334, ZNF688,
Zpbp

Down-regulated or lower (300):
6430548M08Rik, Abcc10, Acbd5, Acot13, Acsf3, Actg2, Adamts17, Adap1, Adgrl1, Agps, Ak3, Alg5, Ammecr1l, Amph, Ano10, Arid4b, Arl5a, Atg3, Atg4b, Atp5f1a, Atp5f1c, Atp5f1d, Atp5mg, Atp6v1e2, Atp6v1g2,
Atpaf1, Atxn7l3, Braf, Btbd1, C11ORF87, C12ORF5, C15ORF59, C17ORF62, C17ORF75, C19ORF52, C19ORF57, C1ORF131, C1ORF159, C1ORF27, C2ORF69, C2ORF70, C4ORF19, C6ORF47, C9ORF156, C9ORF3, C9ORF40, Cabin1, Cacng7, Cadm3, Cadm4,
Cadps, Cbx4, Cby3, Ccdc116, Ccdc43, Ccdc66, Cd164l2, Cdc5l, Cdca2, Cdk14, Cdk16, Cep76, Cfap184, Ckap5, Clasp1, Cltc, Cog6, Commd9, Coq3, Coro6, Cox5a, Coxfa4, Cplx1, Cplx3, Cps1,
Crat, Cryba4, Cygb, CYP4A11, Dazap2, Dcaf6, Ddhd2, Ddx1, Ddx10, Decr2, Dexi, Dhx29, Dis3l, Dmgdh, Dnaja2, Dnajb14, Dnajc15, Dnajc18, Dnase1l2, Dnttip2, Dock9, Drg2, Dvl3, Elp1, Eno1,
Eny2, Eri2, Fads3, Fam107b, Fam131b, Fbrsl1, Fbxo11, Fbxo44, Fndc5, Fryl, Fyttd1, Gbf1, Gdpd5, Ggnbp2, Glrx5, Gopc, Gpatch2, Gpr12, Grb14, H1f0, Heg1, Hexa, Higd2a, Hnrnpa2b1, Hpn,
Hspd1, Hyou1, Ids, Il36g, Inpp4a, Ip6k1, Kcna2, Kcnj11, Kcnj12, Kdm1a, Kifc3, Klhdc7a, Klhl11, Kpna2, Krt222, L3mbtl4, Letm1, Lgsn, Lrrc41, Lrrc47, Lrrc59, Ltb, Ly6g5b, Map1lc3b, Max,
Mbd3, Lpcat4, Mcoln1, Me3, Meaf6, Med12l, Miga1, Mphosph8, Mrpl21, Mrpl3, Mrpl49, Mtrex, Myh10, Mypop, Nae1, Nars1, Naxd, Nck1, Nckap1, Drg1, Ndufa10, Ndufb3, Nefh, Nfx1, Nipa1,
Nkiras1, Nmnat2, Nom1, Noxo1, Nsun6, Ola1, Onecut2, Opa1, Or4c3, Orc2, Oxr1, Pank4, Paqr9, Parg, Patl1, Pcdhb3, Pcdhb6, Pde7a, Pdhb, Pdrg1, Pebp1, Pgap6, Pgk1, Phb1, Phkg2,
Pin4, Plcxd2, Plcz1, Plxna1, Pmm1, Poldip2, Ppfibp2, Ppp2r3c, Praf2, Pkd2, Psmc1, Ptges, Pttg1, Rapgef1, Rapgef2, Reps2, Rgp1, Rhot2, Rictor, Rlim, Rnf145, Rnmt, Rpgrip1, Rpgrip1l, RPS4Y1,
Rps6, Rrp12, Rrp1b, Rwdd1, Sack1d, Scn1a, Secisbp2, Sem1, Sema4f, Sephs1, Serpini1, Sf3b4, Sf3b5, Sgf29, Sgo1, Shisa4, Shmt2, Slain1, Slc10a6, Slc12a5, Slc19a3, Slc25a19, Slc2a6, Slc35d3, Slc36a1,
Nat2, Slc41a1, Slc45a1, Slc4a7, Smad1, Smarcal1, Smc2, Snapin, Socs2, Srm, Stbd1, Sun1, Sv2b, Svip, Syde1, Tbc1d12, Tbc1d5, Tbl1xr1, Thap12, Timm8a1, Tlk2, Tmem14a, Tmem165, Tmem25, Tmem81,
Tomm22, Tpi1, Tpr, Trim33, Trnp1, Tsnaxip1, Ttll7, Ubac1, Ube2g1, Ube4b, Uhmk1, Uros, Usf2, Usp49, Usp5, Uspl1, Vma12, Wars1, Wdr48, Zbtb44, Zdhhc24, Zfp609, Zfp639, Zfyve9, ZNF35
